Organism: Homo sapiens
Source: Harmonizome dataset GO Biological Process Annotations 2023
Set type: biological process
Association: gene-biological process associations from curated gene annotations
Measurement: association by literature curation

Genes (23):
GPAT4, DGAT2L6, LPIN1, LPIN2, DGAT1, GPAT2, MOGAT2, DGAT2, PLA2G15, AWAT2, MOGAT1, GPAM, MOGAT3, LPGAT1, PLCE1, AGMO, PNPLA3, GCK, LPIN3, ANG, PNPLA2, GPAT3, PLA2G4A

Gene list: acylglycerol biosynthetic process
The chemical reactions and pathways resulting in the formation of acylglycerol, any mono-, di- or triester of glycerol with (one or more) fatty acids. (Gene Ontology, GO_0046463)
Link: http://amigo.geneontology.org/amigo/term/GO_0046463
